# DNA damage response

Organism: Canis lupus familiaris
Source: Gene Ontology annotations
Aspect: biological process
Further genes annotated only to more specific terms: 358
Evidence codes: IBA biological aspect of ancestor; IEA electronic annotation; ISS sequence or structural similarity

Any process that results in a change in state or activity of a cell (in terms of movement, secretion, enzyme production, gene expression, etc.) as a result of a stimulus indicating damage to its DNA from environmental insults or errors during metabolism.

Genes annotated directly (5):
- BRAT1 (BRCA1 associated ATM activator 1): involved in, IEA; IBA
- GFI1 (growth factor independent 1 transcriptional repressor): involved in, ISS; IEA
- MEN1 (menin 1): involved in, IEA; IBA
- RAD51 (RAD51 recombinase): involved in, ISS; IEA
- TIPIN (TIMELESS interacting protein): involved in, IEA; IBA

Genes annotated directly: involved in, IEA (128):
STXBP4, INTS3, CBX5, POLI, USP10, USP16, PMAIP1, MBD4, TOPBP1, ALKBH7, ENDOG, DGCR8, CYREN, C11orf54, APLF, RAD18, SUSD6, CENPS, BCL3, NBN, BCL2, INO80, ZDHHC20, SMARCAL1, PSEN1,
ATF2, ATR, TRAIP, TRIM28, MSL2, ATAD3A, NRDE2, ZRANB3, BCLAF1, NIPBL, BLM, ZBTB40, NSMCE4A, NOP53, BATF, PIDD1, BRCA1, BRSK1, RNF169, RNF168, REV3L, ABL1, UBE2T, RBBP6, INIP,
POLB, ALKBH8, MCM7, CIP2A, CBX1, RFWD3, UBA6, KIN, CDK1, NEIL2, NFAT5, UBE2B, NUPR2, RPS3, NABP1, TAOK2, RIF1, TTC5, NSMCE1, SETX, DYRK2, PRMT1, MTREX, NKX3-1, POLQ,
NPAS2, UBA1, MACROD1, USP47, FANCL, ATM, DTL, WDR76, AFF1, WRN, FBXO5, SAMHD1, POLE3, POLK, XRCC5, YAP1, SIRT4, HMCES, PRKCD, FBXO45, PNKP, BOD1L1, ZBTB4, SPDYA, RAD17,
DDB1, UBR5, APC, A0A8I3MAL8, TANK, PAXX, HROB, VCP, MAPK15, HPF1, NFATC2, PCLAF, SPRTN, CASP9, SPINDOC, MCM9, UBQLN4, IKBKG, IER3, FAM111A, NABP2, PARP1, WDR48, BBC3, GCNA,
TOPORS, METTL3, PLK5

Genes annotated directly: involved in, IBA (10):
- A0A8I3PKY7
- CUL4A (cullin 4A)
- FANCI (FA complementation group I)
- IGHMBP2 (immunoglobulin mu DNA binding protein 2)
- LOC119868778 (cullin-4B-like)
- LOC119868768 (cullin-4B-like)
- SMG1 (SMG1 nonsense mediated mRNA decay associated PI3K related kinase)
- FBXW4 (F-box and WD repeat domain containing 4)
- SIRT1 (sirtuin 1)
- VRK2 (VRK serine/threonine kinase 2)

Genes annotated directly: involved in, IBA; IEA (32):
- APBB1 (amyloid beta precursor protein binding family B member 1)
- BAZ1B (bromodomain adjacent to zinc finger domain 1B)
- CDKN1A (cyclin dependent kinase inhibitor 1A)
- CDKN2AIP (CDKN2A interacting protein)
- CGAS (cyclic GMP-AMP synthase)
- CHD1L (chromodomain helicase DNA binding protein 1 like)
- DCPH1 (damage control phosphatase 1)
- ETAA1 (ETAA1 activator of ATR kinase)
- FAAP20 (FA core complex associated protein 20)
- FANCF (FA complementation group F)
- FANCG (FA complementation group G)
- H2AX (H2A.X variant histone)
- HELB (DNA helicase B)
- LOC119868744 (ubiquitin-like modifier-activating enzyme 1)
- LOC119868770 (ubiquitin-like modifier-activating enzyme 1)
- LOC491791 (serine/threonine-protein phosphatase 4 regulatory subunit 3B-like)
- MACROD2 (mono-ADP ribosylhydrolase 2)
- MDC1 (mediator of DNA damage checkpoint 1)
- OARD1 (O-acyl-ADP-ribose deacylase 1)
- OTUB1 (OTU deubiquitinase, ubiquitin aldehyde binding 1)
- PAXIP1 (PAX interacting protein 1)
- PLK3 (polo like kinase 3)
- PPP4R3A (protein phosphatase 4 regulatory subunit 3A)
- PPP4R3B (protein phosphatase 4 regulatory subunit 3B)
- SHPRH (SNF2 histone linker PHD RING helicase)
- SLF1 (SMC5-SMC6 complex localization factor 1)
- SLF2 (SMC5-SMC6 complex localization factor 2)
- STK11 (serine/threonine kinase 11)
- TRIP12 (thyroid hormone receptor interactor 12)
- UBA7 (ubiquitin like modifier activating enzyme 7)
- YY1 (YY1 transcription factor)
- ZDHHC16 (zinc finger DHHC-type palmitoyltransferase 16)

Genes annotated directly: involved in, ISS (5):
- CCND1 (cyclin D1)
- MASTL (microtubule associated serine/threonine kinase like)
- MYC (MYC proto-oncogene, bHLH transcription factor)
- PRKDC (protein kinase, DNA-activated, catalytic subunit)
- TP53 (tumor protein p53)

Identifier: GO:0006974
Synonyms: cellular DNA damage response; cellular response to DNA damage stimulus; response to genotoxic stress
Parent terms: is a cellular response to stress
Child terms with annotated genes: DNA repair (338); DNA damage tolerance (35); intrinsic apoptotic signaling pathway in response to DNA damage (37); signal transduction in response to DNA damage (82); telomere maintenance in response to DNA damage (6); DNA repair-dependent chromatin remodeling (15); broken chromosome clustering (2)
